GO term: dephospho-CoA kinase activity
Species: Mus musculus
Database: Gene Ontology annotations
Description: Catalysis of the reaction: 3'-dephospho-CoA + ATP = ADP + CoA + 2 H+.
Identifier: GO:0004140
Parent terms: is a kinase activity; is a phosphotransferase activity, alcohol group as acceptor
Aspect: molecular function
Evidence codes: IBA biological aspect of ancestor; IDA direct assay; IEA electronic annotation; ISO sequence orthology

Genes annotated directly (2):
- Coasy (Coenzyme A synthase): enables, IDA PMID:11980892; IDA (part of coenzyme A biosynthetic process) PMID:11980892; IEA; IBA; 2 more
- Dcakd (dephospho-CoA kinase domain containing): enables, IEA; IBA; ISO
